Compound: fluticasone
Species: Homo sapiens
Database: DSigDB
Evidence: text mining of abstracts

Genes named with it (10):
- ARCN1 (archain 1 coat protein complex I subunit delta): PMID 22651541, 22169057, 20384558, 19892540, 21975759, 22902134
- ATP4A (ATPase H+/K+ transporting subunit alpha): PMID 21448144, 20946136, 20353444, 22740808, 21297098
- DNAI1 (dynein axonemal intermediate chain 1): PMID 22970659, 21617360, 24053453, 23841530, 23591272, 23300347
- HLP (hyperkeratosis lenticularis perstans): PMID 20203109, 21712512, 21854345, 20653496, 20653496
- IL13 (interleukin 13): PMID 20185258, 21719078, 22192967, 20637586, 24664098, 24504481
- IL6 (interleukin 6): PMID 20308927, 22121382, 21615949, 23533638, 23533638, 24891763
- OPTN (optineurin): PMID 22121382, 22032685, 21480283, 23533638, 23533638, 24819142
- POMC (proopiomelanocortin): PMID 21958486, 20308927, 21780031, 20814595, 22640563
- RNASE3 (ribonuclease A family member 3): PMID 21980828, 19804441, 23606983, 24177377, 21615949, 22568828
- TNF (tumor necrosis factor): PMID 20001651, 20225536, 23533638, 23533638, 24819142, 22790915
